Celatoblatta sp. Blue Mountains: curated Gene Ontology annotations
Source: UniProt-GOA
Evidence codes: EXP inferred from experiment

extracellular region (cellular component, GO:0005576)
- P84373 (Periviscerokinin-2 type 2): located in, EXP PMID:15626499
- P84374 (Periviscerokinin-2 type 1): located in, EXP PMID:15626499
